Gene list: pdcl
Species: Homo sapiens
Database: Harmonizome dataset GeneRIF Biological Term Annotations
Description: phosducin-like. Phosducin-like protein is a putative modulator of heterotrimeric G proteins. The protein shares extensive amino acid sequence homology with phosducin, a phosphoprotein expressed in retina and pineal gland. Both phosducin-like protein and phosphoducin have been shown to regulate G-protein signaling by binding to the beta-gamma subunits of G proteins. [provided by RefSeq, Jul 2008] (NCBI Entrez Gene Database, 5082)
Set type: biological term
Association: gene-biological term associations from literature-supported statements describing functions of genes
Measurement: association by literature curation

Genes (2):
LILRA4 TCL1A
